Gene list: GOMF_C3HC4_TYPE_RING_FINGER_DOMAIN_BINDING
Species: Mus musculus
Database: MSigDB 2026.2.Mm, GO molecular function
Description: C3HC4-type RING finger domain binding
Exact source: GO:0055131

Members (5):
Dnaja1, Hspa1a, Hspa1b, Hspa8, Pink1
